Curated Gene Ontology annotations of one organism
Evidence codes: EXP inferred from experiment; IDA direct assay; ISS sequence or structural similarity

extracellular region (cellular component, GO:0005576)
- Q86QV8 (Potassium channel toxin gamma-KTx 4.11): located in, ISS
- Q86QV7 (Potassium channel toxin gamma-KTx 4.2): located in, ISS
- P60265 (Beta-toxin Cn9): located in, EXP PMID:7706233
- O46028 (Potassium channel toxin alpha-KTx 10.1): located in, EXP PMID:9688256; located in, EXP PMID:14498829
- Q86QT3 (Potassium channel toxin gamma-KTx 1.1): located in, EXP PMID:10224238
- Q9TWL0 (Beta-toxin Cn8): located in, EXP PMID:7706233
- P15223 (Toxin Cn1): located in, EXP PMID:4052021
- P63019 (Alpha-toxin Cn12): located in, EXP PMID:15182366
- P58504 (Potassium channel toxin alpha-KTx 10.2): located in, EXP PMID:9688256
- A0A5H1ZR48 (Peptide Cn29): located in, IDA PMID:31226259
- P58296 (Toxin Cn11): located in, EXP PMID:11914394
- Q9TXD1 (Potassium channel toxin alpha-KTx 2.4): located in, EXP PMID:8875778
- Q94435 (Insect-toxin Cn10): located in, EXP PMID:8973638
- P59939 (Potassium channel toxin gamma-KTx 3.1): located in, EXP PMID:12459475
- P0C182 (Potassium channel toxin alpha-KTx 1.11): located in, EXP PMID:11576530
- Q86QV9 (Potassium channel toxin gamma-KTx 4.13): located in, ISS

Organism: Centruroides noxius
